ZNF35 (zinc finger protein 35)
Homo sapiens, ChEA3 tissue library, cervix

Content: genes co-expressed with the factor in samples of this tissue

Co-expressed genes (300):
UBE2FP3, HNRNPA3P9, ZKSCAN5, PRR3, LEAP2, TIMM10B, TUBB1, NPM1P19, PDE12, CENPL, GATC, RP11-744K17.8, RP11-365D23.2, KLB, METTL23, RP11-397P13.6, RPL31P52, EPGN, RP11-745A24.1, TP53TG5, DNAJB7, CTC-571O20.1, SMNDC1, PCID2, BAG5,
KRT8P29, CHMP1B, PPIHP1, DIPK1A, ZSCAN25, CAND2, NKAPD1, MTIF2, SNAPC5, PHF10, ZNF547, RPS15AP11, FOXL1, RPL29P14, GNAL, SLA2, RP11-557J10.3, RP1-39G22.4, SLC10A1, SYS1, MOCS3, NUP210L, BTBD18, SLC2A3P4, RAD1,
FTLP8, DPRXP1, TRNT1, RP13-488H8.1, DUSP4, PABPC1P1, FOXC2, SPDYE2B, CSTF2T, DRC9, RP11-479I16.2, MCCD1, RP11-59D5__B.3, MTRNR2L11, KRABD2, RRP8, ZMYND19P1, RP11-333E13.2, MTND1P9, RP11-613C6.4, MIA2, RPS20P21, AC011406.2, TGIF1, SMIM18,
MTCO3P29, ALG1L13P, AC019206.1, SUPT4H1P1, VPS33B, ANKLE1, KCNJ18, RBM4, AP000662.9, AC138744.2, CYCSP2, ISG20L2, OLFM1, EXOSC9, RP11-172F4.2, ZNF530, ZNF789, ZNF79, TSLIG2, ZKSCAN8P1, RP1-261D10.1, AK3P5, RP11-474L11.5, RP11-22C8.1, TTC21A,
ELP2, RP11-757C15.4, CDKN2AIP, ITIH1, NIFKP9, RP11-779O18.2, LINC02693, SLC25A2, AC010522.1, RPL23AP30, CABLES2, BEST4, HMGB3P5, SHLD3, RP11-392O18.2, TBXT, MED9, RP11-117N2.2, CTD-2010I16.1, DYNLT2, ZNF263, MAK16, TRIP13, ST7L, ZNF655,
NUCLEOLINP1, ITPRIP, RP11-575G13.2, NUDCD2, SLC25A44, MCF2L, SMCO3, RABL2A, ZNF394, SECISBP2, SPATA32, GGCX, GSTO2, AC002543.2, ZNF300, THRSP, NUAK2, RP3-522J7.5, AC010970.2, SEBOX, FAM86B3P, EIF3F, COL25A1, MYL6BP1, ZBED6,
RP11-466G12.3, RP11-5P18.1, TMEM190, TTLL9, PDSS1P2, ZNF304, TEX101, RPS23P5, CMKLR2, KLF10, EXOC8, AC004980.10, CH17-38B12.4, RP11-71H17.1, DIS3, GABPB1, AC083855.5, AQP6, TRMT10B, MTND5P28, CHRNG, RP11-109N23.5, MED28P1, PRR13P2, RP11-224O19.4,
PCNPP1, H4C15, RP1-128O3.5, ZNF586, RP11-708L7.9, DNM1P38, RP11-98D18.7, TMCO2, METTL6, RP11-201O14.2, CFAP141, PKDREJ, NAA11, KRT18P31, PI4K2A, RP11-430C7.2, ARRDC3, LHFPL5, MRPL53P1, POFUT3, LIN7C, TAF7, AL365181.1, KLF3P2, PROZ,
KCNJ12, GTF3C3, ZNF451, TMOD4, PURB, LRRC10, RP11-835E18.4, CTC-370J7.1, U2AF1, CYFIP2, URB2, ZNF16, OSBPL10, ZBTB11, GP1BA, GEMIN8, RP11-677M14.6, RP11-79P5.10, BRF2, CPN2, RBM15, CFAP74, AC008759.1, PARP8, RPL7AP65,
MCTS2, RPL7AP6, ZIK1P1, TRIM52, RP11-1017G21.3, ADARB2, FAM181B, GPR151, EPM2AIP1, LSM8, PRKCE, WDR5B, HSPA8P3, TCIM, AC023347.2, SLC26A5, CENATAC, ESRRG, EXOSC3, SH2D2A, RPL31P60, POLR3D, CHMP1B2P, SLC7A2, LNP1,
RPS26P43, RPL29P2, HARS1, LOC102724594, TPRKBP1, CKAP2P1, DNAJC2, RSPH9, SBDSP1, RP11-849F2.7, DPP8, RP11-85D18.1, MTND3P23, MAGOHB, RP11-667M19.4, RP11-63K6.1, RP11-109P14.8, ARL10, TSSK4, AC008810.1, AL135745.1, COLEC11, C12orf76, RPL7P35, DNAJC7,
LAGE3P1, RPL7P17, AC073063.10, FSHR, JMJD6, MTO1, CA14, ALPL, MCL1, COX6CP1, CTC-308K20.4, CBX5, RP11-713C19.1, FAM149B1, COX6B2, BTF3P6, RPS3AP2, CYCSP52, PRR13P4, CNOT7, RPS6KL1, EGR1, PMS2P3, RPL31P47, LUZP2
